Disease: spondyloepiphyseal dysplasia Stanescu type
Species: Rattus norvegicus
Database: Alliance of Genome Resources disease annotations
Description: A spondyloepiphyseal dysplasia characterized by accumulation of glycoprotein in chondrocytes, progressive joint contracture with premature degenerative joint disease, generalized platyspondyly, hypoplastic pelvis, epiphyseal flattening with metaphyseal splaying of the long bones, and enlarged phalangeal epimetaphyses of the hands that has material basis in heterozygous mutation in COL2A1 on chromosome 12q13.11.
Identifier: DOID:0112281
Synonyms: SED, Stanescu type; SEDSTN; Stanescu type of spondyloepiphyseal dysplasia
Parent terms: is a autosomal dominant disease; is a spondyloepiphyseal dysplasia
Evidence codes: IEA electronic annotation

Associated genes (1):
- Col2a1 (collagen type II alpha 1 chain): implicated via orthology, IEA based on COL2A1 (Hsa)
